Organism: Homo sapiens
Source: Gene Ontology annotations
Aspect: molecular function
Evidence codes: IBA biological aspect of ancestor; IDA direct assay; IEA electronic annotation; IMP mutant phenotype; NAS non-traceable author statement; TAS traceable author statement

Genes annotated directly (9):
- HBE1 (hemoglobin subunit epsilon 1): enables, TAS PMID:7555018; IBA
- MB (myoglobin): enables, IMP PMID:30918256; IMP PMID:34679218; IBA
- HBG2 (hemoglobin subunit gamma 2): enables, IDA (part of oxygen transport; occurs in erythrocyte) PMID:19065339; IBA
- HBG1 (hemoglobin subunit gamma 1): enables, IDA (part of oxygen transport; occurs in erythrocyte) PMID:22096240; IBA
- IPCEF1 (interaction protein for cytohesin exchange factors 1): enables, NAS PMID:11919282
- HBZ (hemoglobin subunit zeta): enables, TAS PMID:7555018; IBA
- CYGB (cytoglobin): enables, NAS PMID:11919282
- HBB (hemoglobin subunit beta): enables, NAS PMID:11747442; NAS PMID:1301199; IBA
- NGB (neuroglobin): enables, TAS PMID:11029004; IBA; IEA

Genes annotated directly: enables, IBA (4):
HBA1, HBD, HBM, HBQ1

Complexes and other annotated entities (10):
- Embryonic hemoglobin Gower-1 complex: enables, IDA PMID:11159543
- Hemoglobin E complex: enables, IDA PMID:11159543
- Hemoglobin HbA complex: enables, IMP PMID:7518430
- Hemoglobin HbA2 complex: enables, IDA PMID:11307949
- Hemoglobin HbF Variant 1 complex: enables, NAS PMID:881729
- Hemoglobin HbF Variant 2 complex: enables, NAS PMID:881729
- Hemoglobin HbH complex: enables, NAS PMID:8114096
- Hemoglobin Portland-1 Variant 1 complex: enables, IDA PMID:7543751
- Hemoglobin Portland-1 Variant 2 complex: enables, IDA PMID:7543751
- Hemoglobin Portland-2 complex: enables, IDA PMID:11159543

GO term: oxygen carrier activity
Binding to oxygen and delivering it to an acceptor molecule or a specific location.
Identifier: GO:0005344
Parent terms: is a molecular carrier activity
